Organism: Xenopus tropicalis
Source: Alliance of Genome Resources disease annotations
Evidence codes: IEA electronic annotation

Associated genes (1):
- tnf (tumor necrosis factor): implicated via orthology, IEA based on TNF (Hsa)

Disease: scleritis
Refers to any inflammation of the sclera including episcleritis, a benign condition affecting only the episclera, which is generally short-lived and easily treated. Classic scleritis, on the other hand, affects deeper tissue and is characterized by higher rates of visual acuity loss and even mortality, particularly in necrotizing form. Its characteristic symptom is severe and general head pain. Scleritis has also been associated with systemic collagen disease. Etiology is unknown but is thought to involve a local immune response. Treatment is difficult and includes administration of anti-inflammatory and immunosuppressive agents such as corticosteroids. Inflammation of the sclera may also be secondary to inflammation of adjacent tissues, such as the conjunctiva.
Identifier: DOID:13452
Synonyms: episcleritis; necrotizing scleritis
Parent terms: is a scleral disease
